Phenotype: normal horsetail nucleus morphology
Species: Schizosaccharomyces pombe
Database: PomBase single-locus phenotype annotations
Description: A physical cellular phenotype in which the size, shape, or structure of the horsetail nucleus is normal (i.e. indistinguishable from wild type). The horsetail nucleus forms during the rapid oscillatory movement at meiotic prophase I.
Identifier: FYPO:0003562
Synonyms: normal horsetail nuclear morphology
Parent terms: is a normal nuclear morphology

Genes whose perturbation gives this phenotype (4):
- rec11 (meiotic cohesin complex STAG protein Rec11): rec11-5A (amino_acid_mutation, Not assayed or wild type, microscopy) PMID:25579976
- ubi4 (ubiquitin): ubi4-H45 (amino_acid_mutation, Not assayed or wild type, microscopy) PMID:10623474
- spo5 (meiotic RNA-binding protein 1): spo5delta (deletion, microscopy) PMID:16896214
- top2 (DNA topoisomerase II): top2-191 (unknown, Not assayed or wild type, microscopy) PMID:9763441
